# proacrosomal vesicle fusion

Organism: Macaca mulatta
Source: Gene Ontology annotations
Aspect: biological process
Evidence codes: IEA electronic annotation

Fusion of the membrane of proacrosomal vesicle with the membrane of another proacrosomal vesicle to form the acrosome.

Genes annotated directly (1):
- SOX30 (SRY-box transcription factor 30): involved in, IEA

Identifier: GO:0120211
Parent terms: is a vesicle fusion; part of acrosome assembly
